ZBTB20 (zinc finger and BTB domain containing 20)
Homo sapiens, ChEA3 tissue library, cervix

Content: genes co-expressed with the factor in samples of this tissue

Co-expressed genes (300):
PDE11A, ADAMTS18, ANK3, ZNF286B, GFAP, MSX1, PPARA, ALG14, LRRC37A, ZNF333, FILIP1, ARIH1, DPP6, ZNF578, TBR1, CDKL1, SRGAP2B, CACNA1A, EMCN, ZNF483, LLNLF-187D8.1, EMX2, FAM76A, SYCP3, HMGN1P14,
LMO3, DCLRE1C, ZNF66, CELF5, NOVA1, UBTFL11, SLC25A48, IL1RAPL1, MIR9-1HG, PPIAL4G, CPEB1, SERAC1, RP11-325O24.5, GNPTAB, TRIM72, FAM110D, GBP1P1, GPR35, OPRK1, AMER3, ENPP1, CACNA1D, EFR3B, AC074141.3, HNF1B,
CTD-3105H18.18, CNDP1, RP1-34L19.1, FAM117A, ELAVL3, GDPGP1, PSG2, RPS2P45, SCUBE1, TCEANC, AC083899.1, ABC7-42418200C9.1, MYO3B, LRRC19, GPLD1, PCNX2, LRRC4C, GCM1, CACNA1E, AC008686.1, RP5-994D16.11, SULT1A1, SPATA4, RPS3AP46, CTD-2062F14.2,
RIPPLY3, GPM6B, GRIA4, SUZ12P1, AC091493.1, PAX5, SFI1, PPIL6, ZNF284, CTC1, RP11-345J4.3, RHD, NIFKP4, CD3G, PPM1N, SLC26A4, POU2F3, DOK2, AC004386.4, ADCY9, ADRB1, BROX, USF1, FOXB1, KB-1980E6.2,
RND2, BTBD7P1, CNR2, ICA1L, RAB12, MS4A10, SLC4A1, RP11-154D6.2, FAM234B, CCNDBP1, FBXL17, KCNMB4, ZSWIM1, AC006509.7, RP11-628J14.1, ARHGAP44, RP11-820K3.2, BAG4, RPSAP6, ATP8A2, AFMID, MIGA1, FOXP2, LYPD4, ZNF320,
PLCE1, FOXJ1, CD180, SCRG1, ZNF385D, ZNF75A, ZNF546, TPSB2, FAM124A, IRX2, RP11-788M5.3, HABP2, FAM184B, MYADML, ZNF683, RP11-638L3.4, DNAJB5P1, CT45A9, CT45A8, SIX3, TRIM67, RNF5P1, OR2A2, PAK5, BCLAF1P2,
KRT18P36, ATP5MC2P4, GLDN, SLITRK1, HMGN1P16, SLC60A2P1, RP11-350G24.2, KCNMB1, HTATSF1P1, RP5-928E24.4, RP1-203P18.1, KLK7, RP11-1021N1.1, AC005086.2, PDILT, CBX3P9, ZNF792, GAPDHP68, ANKS4B, MIXL1, CELF4, RP4-569D19.5, CEBPZOS, F8A2, ITGAD,
COMP, HMGB3P24, ANKRD13D, U2AF1L4, GLRA1, ERBB3, SLC2A4, MON1B, FGF8, SHROOM1, ADH6, ZC2HC1C, ITPRIPL1, KLK2, GPATCH2, MED15P9, KLHDC1, RP11-475E11.9, DAW1, B3GNT7, PER2, AC000367.1, SLC15A1, NEDD9, FAM178B,
MAST3, FKBP9P1, ADAM5, CTD-2521M24.13, TTC39C, GNG3, SHOX, RP11-451G4.2, MTX1LP, ZNF570, RND1, METTL16, ASGR1, GNRHR2P1, MDGA2, PARD6B, ELAPOR1, GDF5, RP11-266L9.1, SLC25A42, C9orf78, TSPOAP1, MMACHC, KLLN, KLHL33,
SHANK1, TPI1P1, RP11-503N18.5, ASPRV1, CALHM1, AC002310.17, RP11-362F19.2, USP27X, RSRC1, ZNF652, RGS9, IPO8P1, ZNF610, RPL7AP66, BTN3A2, MEMO1, PIGX, CTD-2165H16.3, ZNF688, NEK5, CDH9, LRRC74B, SLC41A2, IBA57, ZNF285,
TNFRSF13C, RBFOX3, PCDHGB6, HP, RP11-288C17.1, KLHL30, KCNT1, RAB2B, RP11-680E19.1, CFAP157, SARDH, NOVA2, ZNF514, STAG2, ROR1, CEP41, RP11-483G21.3, STK31, STXBP4, HIF3A, RNASEH2B, RHOXF2B, PRCP, PRR15L, CT55,
MOGAT3, KBTBD7, SYCE1L, PCDHB1, RP11-93O17.2, IL12RB1, ADCYAP1R1, NEUROD1, NTNG2, GON4L, AGBL2, AC013470.6, ABC13-48559800H2.1, MS4A4E, TLCD2, NKX3-1, C16orf54, CNKSR2, RP11-29H23.5, RP11-24B13.2, POPDC2, DPPA4, PCDH9, KLF15, OR7E126P
